ZNF98 (zinc finger protein 98)
Homo sapiens, ChEA3 tissue library, lymphatic

Content: genes co-expressed with the factor in samples of this tissue

Co-expressed genes (300):
NPFFR1, MTCO3P12, STAC2, Z83313.1, IGHV3-47, ESR1, LYPLA2P3, NDP, LL0XNC01-138C3.2, RP11-351I24.3, AC226119.4, MS4A2, AKAP6, TMPRSS15, TUNAR, ANKRD62, ITGB8, RP11-367H5.8, UNC93B5, AF186192.5, MMP20, TMPRSS11BNL, NPAP1P3, MAGEC1, C1orf141,
RP11-740N7.3, RP11-170L3.7, OR1J1, EIF1P7, XAGE2, SLC25A3P1, CIBAR1P2, MMP7, CLEC3A, SCGB1D2, RP3-423B22.5, IGLJ2, MAGEB4, FBXO32, MAGEA11, PKP2, AC011380.8, RSPO1, IGLV2-14, GRAMD2A, IGKV1-27, RP11-266I3.1, TMEM130, C6orf15, RP11-8P13.1,
CYSLTR2, OR7E66P, QRSL1, AC013399.3, CTC-543D15.1, S100A1, IGKV2-40, BNIP3P28, GPR82, AK7, RP11-209M4.1, RP11-334L9.1, EHF, RP4-604A21.1, HNRNPRP1, RP11-567M21.3, TRAJ36, MRPS17P1, RP11-803B1.2, MAS1L, KLK6, PCDHA10, RP11-402L1.12, WT1, PDCD10,
MAN1A2P1, IGLJ3, SGPL1, CTD-2384B9.1, AC136616.2, MOB3B, OR6K1P, KLF2P1, FOLR1, RP11-382N13.1, SPAG11B, TXLNB, RP11-339A11.1, TRPS1, AKAP3, KLK7, IGKV1D-27, TARM1, SEC14L5, SLCO1A2, ZIK1P1, MTND1P6, WNK1, DEFB127, GABRG3,
SP7, RP11-175B9.3, FLJ42102, RP11-449H3.3, PPP1R17, SUMO2P1, ST18, RP11-130L8.3, RAD9B, CCN6, ZNF660, STK31, ZNF285, UTP23, LYRM2, RP11-566K19.12, MTCO2P22, USP29, SPIN3, MTCO2P12, MOBP, TATDN3, CTD-2287O16.1, KCNA5, RP11-597G23.1,
GOLGA6L3P, LRRD1, EMX2, IGLV2-34, CTC-447K7.1, HSD17B13, OPN1MW3, PMS2P6, ALG1L10P, RP11-624J6.2, MEIOC, AC008686.1, KCNN1, RP11-99A14.1, ST6GALNAC5, VSNL1, NDUFB4P11, RP11-175E9.2, GRIK2, SOBP, CLLU1, GSTT4, RP11-366M4.15, TRGJP1, RP11-163E9.1,
CYCSP49, EBAG9, CTC-471F3.5, RNMT, MKRN9P, DNAJC19, RP11-113D6.3, TLR5, CEP135, BNIP3P37, RP11-294O2.1, RP11-345J4.3, WBP4, EAPP, OR7L1P, PAAF1, RP11-545A16.3, RP11-632K20.8, ZBTB7C, SLC19A4P, ZNF677, IGKV2D-30, ABC7-42404400C24.1, USP9YP3, AMY1C,
RP11-574M7.1, FOXI3, VDAC3P1, HLA-DPA1, TRIM61, RP11-707O23.5, AC090154.1, RP11-289A15.1, RP3-378P9.2, PRSS40A, RPL7AP71, NBR2, CCDC6, SMIM14, CCDC160, RP13-644M16.5, MED15P9, BEND2, TRAJ24, IGKV1-5, ZNF157, CYCSP53, NOL7, LRRC37A7P, ARHGEF35,
PHB1P3, OR51H2P, IZUMO2, GRM4, RP11-570L14.1, FTLP10, AC069213.4, RP11-44D5.1, RP5-849L7.1, DBIL5P2, LHFPL2, C9orf85, TFAP2C, TEDDM1, RP11-509P12.1, RPL21P65, ZNF738, LGSN, ADD2, KRT8P5, RP11-385J1.3, IGKV1-17, RP11-55C6.1, ST6GALNAC2, BOLL,
TM4SF20, ZNF85, IGKV2D-28, CYP3A43, RP11-77H9.1, AC008914.1, TLK1, AGBL4, CTBP2P5, DUTP7, VRTN, AC012454.4, RBMY2FP, RP11-350D17.3, AC005086.2, RPL7P57, AC027612.3, TVP23C, HMGB3P19, ZNF566, PPP5D1P, SLC25A21, SLC28A2, RP1-34L19.1, AIPL1,
AC005281.1, RP13-130D24.1, NKAIN3, IGKV3-20, GJD4, AMD1P4, KIF6, CHRNB3, ARHGAP42P5, PRKX, CSPG4P12, EEF1GP1, RP11-267N12.2, GMEB1, C17orf75, APPL1, KRTAP3-1, AC007679.4, DYNC2I1, SPATA31C1, RP11-586D19.1, HNRNPA1P3, NEMF, MINAR2, SYT17,
SMARCC1, SPC25, KRT18P59, SLU7, MDH1B, GABRB2, INGX, MED10, RP11-365F18.3, ZNF669, COPS5, CACNA2D3, HMGXB4, CLPSL1, DUSP5P2, ENY2, SINHCAFP1, SEBOX, FRMPD1, ELOCP3, ZNG1B, CFAP206, TRAJ41, IGHVII-44-3, MAS1
